# tetrapeptide import across plasma membrane

Organism: Candida albicans SC5314
Source: Gene Ontology annotations
Aspect: biological process
Evidence codes: IEA electronic annotation

The directed movement of a tetrapeptide from outside of a cell, across the plasma membrane and into the cytosol.

Genes annotated directly (1):
- OPT1 (oligopeptide transporter): acts upstream of or within, IEA

Identifier: GO:1901583
Synonyms: tetrapeptide membrane transport
Parent terms: is a oligopeptide import across plasma membrane
